steroid hormone biosynthetic process
Sus scrofa, Gene Ontology annotations

The chemical reactions and pathways resulting in the formation of any steroid hormone, naturally occurring substances secreted by specialized cells that affects the metabolism or behavior of other cells possessing functional receptors for the hormone.

Identifier: GO:0120178
Parent terms: is a steroid biosynthetic process
Child terms with annotated genes: C21-steroid hormone biosynthetic process (4); androgen biosynthetic process (5); estrogen biosynthetic process (9); glucocorticoid biosynthetic process (6); mineralocorticoid biosynthetic process (2)
Aspect: biological process
Evidence codes: IEA electronic annotation

Genes annotated directly (2):
- STAR (steroidogenic acute regulatory protein): involved in, IEA
- CYP11A1 (cytochrome P450 family 11 subfamily A member 1): involved in, IEA

Further genes annotated to more specific terms (17):
CACNA1H, CYP11B1, CYP17A1, CYP19A1, CYP19A2, CYP21A1, HSD17B1, HSD17B2, HSD17B3, HSD17B6, HSD17B7, HSD17B8, LOC403333, MED1, RDH8, SRD5A1, TSPO
